# dichotomous subdivision of terminal units involved in mammary gland duct morphogenesis

Organism: Mus musculus
Source: Gene Ontology annotations
Aspect: biological process
Evidence codes: IMP mutant phenotype

The process in which the terminal end of a mammary duct bifurcates.

Genes annotated directly (2):
- Areg (amphiregulin): acts upstream of or within, IMP (occurs in mammary gland duct) PMID:17369357
- Tfap2c (transcription factor AP-2, gamma): acts upstream of or within, IMP (occurs in mammary gland duct) PMID:20131354

Identifier: GO:0060598
Synonyms: primary mammary duct branching
Parent terms: is a dichotomous subdivision of an epithelial terminal unit; part of branch elongation involved in mammary gland duct branching
